GO term: protein kinase binding
Species: Escherichia coli K-12
Database: Gene Ontology annotations
Description: Binding to a protein kinase, any enzyme that catalyzes the transfer of a phosphate group, usually from ATP, to a protein substrate.
Identifier: GO:0019901
Parent terms: is a kinase binding
Child terms with annotated genes: protein histidine kinase binding (1)
Aspect: molecular function
Evidence codes: EXP inferred from experiment; IEA electronic annotation

Genes annotated directly (1):
- mzrA (modulator protein MzrA): enables, EXP PMID:19432797; IEA

Further genes annotated to more specific terms (1):
- tar (methyl-accepting chemotaxis protein Tar)
